microRNA set: C1QTNF6
Species: Homo sapiens
Database: miEAA, miRTarBase mature

microRNAs (35):
hsa-miR-1228-3p, hsa-miR-1321, hsa-miR-1911-3p, hsa-miR-24-3p, hsa-miR-29a-3p, hsa-miR-29b-3p, hsa-miR-29c-3p, hsa-miR-3065-3p, hsa-miR-3162-5p, hsa-miR-338-3p, hsa-miR-342-3p, hsa-miR-3622a-5p, hsa-miR-3714, hsa-miR-3921, hsa-miR-4269, hsa-miR-4284, hsa-miR-4310, hsa-miR-4653-5p, hsa-miR-4691-3p, hsa-miR-4721, hsa-miR-4733-3p, hsa-miR-4739, hsa-miR-4743-5p, hsa-miR-4756-5p, hsa-miR-4779,
hsa-miR-5088-5p, hsa-miR-564, hsa-miR-6715b-5p, hsa-miR-6720-3p, hsa-miR-6760-5p, hsa-miR-7157-5p, hsa-miR-760, hsa-miR-765, hsa-miR-7977, hsa-miR-8055
